GO term: microtubule organizing center
Species: Candida tropicalis MYA-3404
Database: Gene Ontology annotations
Description: An intracellular structure that can catalyze gamma-tubulin-dependent microtubule nucleation and that can anchor microtubules by interacting with their minus ends, plus ends or sides.
Identifier: GO:0005815
Synonyms: microtubule organising centre; MTOC
Parent terms: is a cellular anatomical structure; part of microtubule cytoskeleton
Child terms with annotated genes: gamma-tubulin complex (2); spindle pole body (8)
Aspect: cellular component
Evidence codes: IEA electronic annotation

Genes annotated directly (2):
- CTRG_00669 (uncharacterized protein): located in, IEA
- SPC98 (Spc98p): located in, IEA

Further genes annotated to more specific terms (10):
- CDC14 (phosphoprotein phosphatase)
- CDC5 (polo kinase)
- CTRG_05105 (uncharacterized protein)
- CTRG_05899 (uncharacterized protein)
- DBF2 (serine/threonine-protein kinase)
- KAR3 (Kar3p)
- KIP1 (Kip1p)
- TEM1 (Ras family GTPase)
- TUB2 (beta-1 tubulin)
- USO5 (Uso5p)
